DTX2P1-UPK3BP1-PMS2P11 (Homo sapiens): relations recorded in curated interaction databases

DTX2P1-UPK3BP1-PMS2P11 interacts with HNRNPL (BioGRID) [PMID 28611215]; SOX2 (BioGRID) [PMID 34732716].